N-acetylglucosaminyl-proteoglycan 4-beta-glucuronosyltransferase activity
Homo sapiens, Gene Ontology annotations

Catalysis of the reaction: 3-O-{alpha-D-GlcNAc-[(1->4)-beta-D-GlcA-(1->4)-alpha-D-GlcNAc](n)-(1->4)-beta-D-GlcA-(1->3)-beta-D-Gal-(1->3)-beta-D-Gal-(1->4)-beta-D-Xyl}-L-seryl-[protein] + UDP-alpha-D-glucuronate = 3-O-{[(1->4)-beta-D-GlcA-(1->4)-alpha-D-GlcNAc](n+1)-(1->4)-beta-D-GlcA-(1->3)-beta-D-Gal-(1->3)-beta-D-Gal-(1->4)-beta-D-Xyl}-L-seryl-[protein] + H+ + UDP.

Identifier: GO:0050509
Synonyms: N-acetylglucosaminyl-proteoglycan 4-b-glucuronosyltransferase activity
Parent terms: is a glucuronosyltransferase activity
Aspect: molecular function
Evidence codes: EXP inferred from experiment; IDA direct assay; IEA electronic annotation; ISS sequence or structural similarity; NAS non-traceable author statement

Genes annotated directly (2):
- EXT2 (exostosin glycosyltransferase 2): contributes to, IDA PMID:36593275 | enables, NAS PMID:12907669; IEA
- EXT1 (exostosin glycosyltransferase 1): enables, EXP PMID:10639137; IDA PMID:12907669; NAS PMID:12907669; IDA PMID:36593275; 2 more
